# fatty acid ligase activity

Organism: Rattus norvegicus
Source: Gene Ontology annotations
Aspect: molecular function
Evidence codes: IBA biological aspect of ancestor; IDA direct assay; IEA electronic annotation; ISO sequence orthology

Catalysis of the ligation of a fatty acid to an acceptor, coupled to the hydrolysis of ATP.

Genes annotated directly (5):
- Acsm5 (acyl-CoA synthetase medium-chain family member 5): enables, IBA
- Acsm4 (acyl-CoA synthetase medium-chain family member 4): enables, IDA PMID:12709059; IBA
- Acsm2 (acyl-CoA synthetase medium-chain family member 2): enables, IBA
- Acsm3 (acyl-CoA synthetase medium-chain family member 3): enables, IBA; IEA; ISO
- Acsm1 (acyl-CoA synthetase medium-chain family member 1): enables, ISO

Further genes annotated to more specific terms (20):
- Aacs (acetoacetyl-CoA synthetase)
- Acsbg1 (acyl-CoA synthetase bubblegum family member 1)
- Acsbg2 (acyl-CoA synthetase bubblegum family member 2)
- Acsbg3 (acyl-CoA synthetase bubblegum family member 3)
- Acsf2 (acyl-CoA synthetase family member 2)
- Acsf3 (acyl-CoA synthetase family member 3)
- Acsl1 (acyl-CoA synthetase long-chain family member 1)
- Acsl3 (acyl-CoA synthetase long-chain family member 3)
- Acsl4 (acyl-CoA synthetase long-chain family member 4)
- Acsl5 (acyl-CoA synthetase long-chain family member 5)
- Acsl6 (acyl-CoA synthetase long-chain family member 6)
- Acss1 (acyl-CoA synthetase short-chain family member 1)
- Acss2 (acyl-CoA synthetase short-chain family member 2)
- Acss3 (acyl-CoA synthetase short-chain family member 3)
- Slc27a1 (solute carrier family 27 member 1)
- Slc27a2 (solute carrier family 27 member 2)
- Slc27a3 (solute carrier family 27 member 3)
- Slc27a4 (solute carrier family 27 member 4)
- Slc27a5 (solute carrier family 27 member 5)
- Slc27a6 (solute carrier family 27 member 6)

Identifier: GO:0015645
Synonyms: fatty-acid ligase activity
Parent terms: is a acid-thiol ligase activity; is a ATP-dependent activity
Child terms with annotated genes: fatty acid-CoA ligase activity (25)
